Organism: Dictyostelium discoideum
Source: Gene Ontology annotations
Aspect: molecular function
Evidence codes: IBA biological aspect of ancestor

Genes annotated directly: enables, IBA (5):
agnA, agnB, agnC, agnD, agnE

GO term: piRNA binding
Binding to a piRNA, a Piwi-associated RNA, a 24- to 30-nucleotide RNA derived from repeat or complex DNA sequence elements and processed by a Dicer-independent mechanism.
Identifier: GO:0034584
Synonyms: Piwi-associated RNA binding
Parent terms: is a regulatory RNA binding
